# primary hyperoxaluria type 2

Organism: Homo sapiens
Source: Alliance of Genome Resources disease annotations
Evidence codes: IAGP association of genotype and phenotype; IEA electronic annotation

A primary hyperoxaluria characterized by elevated urinary excretion of oxalate and L-glycerate, recurrent nephrolithiasis and nephrocalcinosis, and end-stage renal disease that has material basis in homozygous or compound heterozygous mutation in the GRHPR gene on chromosome 9p13.2.

Associated genes (1):
- GRHPR (glyoxylate and hydroxypyruvate reductase): implicated, IAGP | implicated via orthology, IEA based on Grhpr (Mmu)

Identifier: DOID:0111671
Synonyms: D-glycerate dehydrogenase deficiency; glyceric aciduria; glyoxylate reductase-hydroxypyruvate reductase deficiency; HP2; L-glyceric aciduria; oxalosis 2
Parent terms: is a primary hyperoxaluria
